Organism: Homo sapiens
Source: Enrichr library Rare Diseases GeneRIF Gene Lists
Set type: genes associated with a disease
Resource: https://www.ncbi.nlm.nih.gov/gene/about-generif

Genes (18):
- IFNL4 (interferon lambda 4 (gene/pseudogene))
- HLA-B (major histocompatibility complex, class I, B)
- HLA-A (major histocompatibility complex, class I, A)
- IL10RA (interleukin 10 receptor subunit alpha)
- CXCL12 (C-X-C motif chemokine ligand 12)
- TNF (tumor necrosis factor)
- CFLAR (CASP8 and FADD like apoptosis regulator)
- HLA-DRB1 (major histocompatibility complex, class II, DR beta 1)
- IL10 (interleukin 10)
- F2R (coagulation factor II thrombin receptor)
- HLA-DQB1 (major histocompatibility complex, class II, DQ beta 1)
- PAX2 (paired box 2)
- IL6 (interleukin 6)
- CCR2 (C-C motif chemokine receptor 2)
- SP1 (Sp1 transcription factor)
- CCR5 (C-C motif chemokine receptor 5)
- PTGS2 (prostaglandin-endoperoxide synthase 2)
- CD4 (CD4 molecule)

Gene list: Cytomegalovirus retinitis
